# BRD4 (bromodomain containing 4) (part 5 of 6)

Organism: Homo sapiens
Source: TFLink, small- and large-scale evidence

Targets, continued:
TRIM31, OR2L3, ITGAV, CNBP, DCXR, BTBD7, PROB1, TMEM232, TRGV9, CENPE, SHISA7, HIF3A, MRPS15, RGS11, POU2F3, POLR2E, NDUFA2, SCLT1, OBSL1, GGH, PWWP2A, KMT2E, HORMAD2, TMEM70, ANKHD1-EIF4EBP3,
RAB5IF, LIPA, TRAPPC6B, MCM9, CASR, CHRDL2, UBIAD1, CNKSR2, COL4A5, AQP6, GGCT, SCAF4, SLIRP, ZFYVE16, SNN, RHOBTB1, SUSD3, TRIL, TSSK2, DISP1, CYB5R3, CSAD, CXCL14, DEDD2, ILKAP,
CCDC3, GPR15LG, SLC25A22, PARM1, RNF166, PLSCR5, SLC38A9, CTXN3, SDSL, DPH6, LGALS3BP, PI4K2B, EXPH5, LRP2BP, POLB, CNRIP1, MAPRE3, P3H1, HOGA1, HPS3, LMTK2, APTX, AKAP14, ALKAL1, S100A4,
RTL1, LY6L, GTF3C4, CALCB, TAOK1, SLC23A2, AMBP, GCN1, NAT2, PPP1R13L, GDF10, FSTL5, HELQ, RALGPS2, ALDH6A1, IRGC, VGLL2, INPPL1, TRIM39, KCNJ10, H2BC5, PLG, DAB2, GPRASP1, LRBA,
NOBOX, SLC13A2, UTY, CT83, PABPC4, NAA38, PPFIBP1, PNRC2, TMEM219, OR51B5, PCDHA13, ELF5, USP17L18, PREP, SSTR5, SLCO5A1, DCST2, OTOGL, MYO18A, TRO, PRR19, CFAP298, CCDC124, CPA2, SYNE1,
FBXW9, ILRUN, NDUFB8, CLYBL, TP53, POLR1H, OLFML1, SHE, LAX1, SSBP3, KIFC2, IFI44, TNFRSF6B, BTBD17, FAM193B, ZNF710, BHLHE41, DIPK1A, BCL6B, CASC3, PPP1R3B, TTN, ASCC2, ZNF430, ESM1,
ARHGEF37, CDKN1A, UPK3A, ACE, C19orf47, STAC3, C8orf74, MYEOV, PPIC, AP1S1, RXRG, TSSC4, CIAO2B, SRCIN1, AARS1, CELF6, LDLRAD1, OTUD6B, MGAT4A, OR1L4, OSBP2, CCDC66, BCAS2, AMPD2, GMPR2,
DAGLA, PTBP1, FAM25A, NLRP2B, SCRN3, CDH9, FERMT2, CTSS, CCNP, MAP3K4, PHYHIP, THADA, TANGO6, NPAS1, UBE2W, PARP6, DLK1, TTYH2, SFRP4, NAA20, IGLV3-27, FLAD1, SLC4A7, ACKR5, ARNT,
GALNTL5, SPP2, TEAD1, ASDURF, MTDH, IFNK, CRYGA, B3GALNT2, HLA-DMA, MON1B, VPS8, TRIP11, ITM2B, SYTL5, LRRC52, PPP1R2, SFXN2, CHRNA3, ATRIP, C1orf167, IRGM, SELENON, NMNAT2, LILRA2, DBNDD2,
IL40, SPATA22, ARF3, SLC37A3, TRAF3IP3, SLFN11, GRM1, PRRG2, CHAF1A, STOM, CPSF3, SNCA, PQBP1, IDI2, SPIB, BCCIP, FAF1, KRTAP19-1, PRTG, ZBTB47, CEP152, NKX2-4, ANGPTL4, MPST, PIGR,
PRDM15, ZNF362, CFAP99, LATS2, DUSP11, H3-4, VIPR1, MYL2, CACNA2D4, CXCR1, SLC60A1, PFN4, MTHFD1, MNS1, KDM5B, DECR2, UBE2V2, CTNNA1, RINL, HMMR, SPATA31D1, SLC35A1, ZNF214, MRLN, SULT1B1,
FKBP14, CACNA1F, UBAP1L, ATOSA, TRAV25, ST8SIA1, ABHD1, CRB3, MAP2, TCHHL1, UGT1A1, CDKL3, SPATA24, HEPACAM2, SPIN1, PPIA, STK11, ZNF222, DNAH9, MOB1A, MSL1, COL6A3, POGLUT3, ZNF195, RAB28,
FAAP100, C17orf67, SNX4, SLC9C2, PPP1R3G, SEL1L, ZNF281, TCF21, TRIML2, TGFBR2, PKD1L3, FBXO41, KANSL1, PITX1, CCDC172, MAGEA10, ANKMY1, KCNE5, GUCA1A, SORD, MEF2C, SORBS3, EPHB3, PPP1R26, UBE2G2,
CSAG1, HELZ2, RECQL4, GPR18, EGR4, ACOT13, CBLN3, ZMYM6, MSANTD4, LIM2, STOML2, OR6N1, KIAA0232, NARF, FAM3C, ARL3, DMAC1, CAMK4, RAD9A, TMCC3, CACUL1, PRMT2IP, COPZ1, IL4R, HERC6,
LY9, WIPF2, CSH2, SPECC1L, MOXD1, LACC1, CD244, RAB10, PCGF2, ATP12A, ACSM4, TMCO5A, LRP8, MINAR1, JDP2, R3HDM1, EMILIN2, TTK, MRPL39, FAM163B, SLC35A4, MAD2L1BP, GTF2I, ASB2, CRACR2B,
PDLIM2, PGF, PLEKHO1, SCGB1A1, SLC26A11, ZNF575, ZNF716, C18orf63, RFC4, CITED4, SRGAP2C, MLF1, CYSLTR1, AGT, IL10, MOB4, SIGLEC12, SH2D3C, INSR, DOK4, XPO7, CRYBB2, ZNF692, PCDHB16, TBC1D31,
JOSD2, RPE, OCSTAMP, TMEFF1, NACA, PICK1, METTL13, IGHG2, DZIP1L, INMT, GPC4, NTSR2, MRPS27, GCK, MSANTD2, CARNS1, CCN1, IQGAP3, SLC38A7, TGIF2, PRODH2, SRP9, MVD, INTS10, ZNF471,
RB1CC1, EIF1, PDCD11, MINPP1, TUBA4A, ARAP2, PPIL3, MAK16, COL9A3, BGLAP, GPR132, PTGFR, KLLN, LCN15, GADD45G, ADAMTS3, DHCR7, EMILIN1, ETDC, PELO, MAGEB1, SNAI1, CDC16, AP3B2, SON,
ATP13A3, MRPL37, TEX26, PSMA3, GALNTL6, ZNF280B, RASGEF1A, NCR3LG1, TMEM234, GDF15, WDR76, PIM1, GDPD3, ATG2B, RAB3B, DEFB133, NOMO3, ALDOB, FARP1, SDAD1, CFB, FANCE, E4F1, GPR35, NEXN,
ACYP1, CCDC50, TCF7L2, ZMYM3, PPP6C, MUC5B, PLA2G12B, EFHD2, HEXD, PCDHGA8, TMEM126B, ZNF397, RNF128, CSF2RB, PDE8A, OCC1, OAZ3, TMEM128, KCND3, GRWD1, RENBP, H2AC6, WSB2, FHL1, ZNF658,
MTERF1, CREG1, NNAT, MXRA8, SS18L2, DIAPH2, ADAT1, RAB44, PPA2, MRPS26, SMURF1, TLE6, TMPRSS11F, FUNDC1, MYBBP1A, MYBPC1, LRRTM1, ITGB1BP1, CDKN2AIP, PSMD6, AOC2, MYH3, ZC3H15, INPP5E, RNF13,
PRKAR1B, TIRAP, PSIP1, GYG1, ZNF708, FHIP1B, DHX35, POLR3A, TRABD, CHEK1, OR5C1, TMC4, VXN, SPN, SGO1, UCP1, KCTD14, SERPINA3, CPSF7, PM20D2, NEK9, TEX10, GJB6, JAK2, PTCHD4,
FOXF1, EYA1, H2BW2, CCDC157, UPF2, UQCR11, FZD2, FTHL17, SPEM2, HAUS8, PROM1, LRP10, SKAP2, TCF19, NOC4L, CCDC97, CCDC28B, CALR, ZNF322, SEMA4D, AKAIN1, RFX1, PPP3CA, KHNYN, TIE1,
RPS6KA1, SYDE2, ZMYND10, MRPL35, LGALS7, PLCE1, EEF1AKMT4-ECE2, ELP6, RBM45, FAM120B, LRRC34, CHRNA2, TK2, C2CD4D, RNF139, RNF146, AGPAT3, PITPNM1, TST, CCDC70, CDC42SE2, FBN1, ATP1A1, EZR, GPR137,
PRKAR1A, RNASE7, UGP2, DSCR8, SCMH1, EDDM3B, SRSF2, SLC6A20, RASAL2, CLN3, PIF1, FLNB, CCDC160, MGMT, NAA15, BEND2, PRPF3, CASK, ZNF747, LRRTM4, C7orf25, HOXC11, THAP1, PI3, SYT10,
MAF, UBE2I, EIF3D, CHAC2, ZNF285, SLC12A8, CRK, NBPF26, DEFB131B, OSER1, ZNF33B, DCUN1D3, TYMP, PCYT1B, PDCD1LG2, MRPL54, EXO5, C8orf58, SHISAL1, CNOT9, ASB4, STARD7, MED18, QSOX1, CYP2A6,
RAB32, CPQ, NRG2, POPDC2, BTRC, GPR107, GINS4, IGHV5-51, RIMS3, SMPD2, RIPPLY3, FUT2, KBTBD8, CLECL1, FBXW8, NPBWR2, SEC11A, SLC37A1, TTC7B, MAGEH1, SF3B5, EPS8L2, PEX19, CATSPER4, MYT1L,
CLEC2D, FRMD8, CHST10, PPFIA1, ZNF75A, ANTXR1, TCL1B, ZNF428, IREB2, BTBD10, ZNF16, SMURF2, LARS2, OLA1, NDUFAF4, ANO1, ZNF574, KIF11, TNPO3, FXYD6, BCDIN3D, UHMK1, RYR2, CIAO3, DHRS2,
CEP131, ING3, SCTR, CCNO, PNMA8A, TMEM139, ZDHHC19, CLPTM1L, LZIC, FLT3, PSMC2, SYT1, SIX4, FRA10AC1, FTMT, SSPN, PIRT, SNX12, SMO, ZIC1, DHX9, MCAM, CCDC117, LRRC32, ENPP2,
HAAO, TRGV3, TSPAN32, GORASP2, OTUB1, RHOB, HOXD11, AGPAT5, IL17REL, TMIGD1, GNAZ, C10orf90, NCEH1, CCN3, MTRNR2L4, VPS28, SUOX, CCL18, KIF21A, TINAGL1, APH1B, MAP3K5, HSPB2-C11orf52, PGAP4, TSPAN4,
ANKRD20A3P, HAPLN4, DRC8, MTO1, CIMIP7, GPI, ACTL6A, H2AZ2, ZNF776, LARS1, AQP11, LONRF2, LRRC73, STING1, LSG1, HSBP1, ARFGAP3, CSTF2, PLPP6, LCE1B, ATP6V1H, TMEM97, ADAMTS2, CCL1, ZFP64,
HMX2, FGF16, GPR37, OCM, ARHGAP26, TARS3, SELE, GNAS, MRM2, CYP2F1, ARHGEF33, FUT8, PTCRA, MOCOS, ROMO1, RNF207, CLEC2B, TRAV8-3, PRM2, PRSS12, GNG14, IRF2, FOXJ1, CEP44, NLRP8,
NEURL2, CCDC85C, SORT1, AHSA1, MSX1, IBTK, SLC66A2, CD93, PABPC5, TRAJ2, CETN2, FBXO36, CIRSR, LTB4R, LY96, ZNF669, CD40, C1QTNF9B, PCDH19, DUOX2, MS4A13, PSPC1, PSKH2, PARD6B, ZNF136,
PPP1R14D, TPGS2, SERTM1, OGDHL, ARG2, NOL12, RAP1B, CFAP74, TRIM61, ACER2, DFFB, NCR1, ANO8, KCMF1, GARIN5B, HSP90B1, STK38, HDGFL2, ZNF799, DLGAP2, TBC1D32, APOC4, S100P, UTP25, MRPL17,
UNC79, BRCA2, CNN2, GIT2, TNS1, ZNF197, LRRC55, PSG2, KRTAP5-7, MINDY1, C21orf91, RLN1, C6orf118, SLC25A25, CCDC25, PLCXD2, MKNK1, SKA1, CACYBP, EIF2S1, SIGLEC10, MICOS10, S100A9, PCDHA1, CCNG1,
GJB5, HAX1, ATF1, ACOD1, MGAT5B, GALNT3, CEP97, SPTSSB, GMPPB, HNRNPH1, PSPN, SPINK13, ZC3H13, TANGO2, AP5Z1, IRX4, GEMIN8, CUL1, CATSPERZ, CLDN14, MRPS12, CDK2, SLC7A6OS, SHTN1, GNRH2,
KRT14, PAM16, VSNL1, RCOR3, PRRC2C, CNIH2, SQOR, KCNJ3, SUSD6, TFPT, TRIO, ZFR2, HINT3, CSTF1, URGCP, CR1, TMEM47, C20orf144, IGLJ3, CLDN8, MRPL49, RCSD1, CCND2, FAM229B, RTN1,
CRTAC1, PRKRIP1, M1AP, ADIPOQ, IRX1, EBNA1BP2, TRAJ34, CISD3, CYSLTR2, TEP1, NUCKS1, GPATCH11, ARHGEF1, TSPAN15, PTPRC, PIN1, UTP11, GLT8D1, SLC25A34, AKR1E2, OR1J1, MED10, COL1A2, CLEC2L, CRADD,
KANK3, BOD1L2, VSTM4, RTL3, NDUFB3, KCNK6, PCDHGC5, INTS13, PCDHGB1, SOAT1, PLK5, TTC23L, DDN, HLA-F, PHYKPL, IER5, WDR6, LRSAM1, DPP8, FADS2, CCL15, UMPS, CENPI, IHO1, PLPP5,
BMF, CYP2D7, HNRNPAB, GLB1L2, DBN1, OPTC, IGSF11, STRC, INTS9, RHBDD1, C8orf76, TEFM, BLVRB, SPPL2B, HOXA4, ZNF148, BTG1, HAT1, ARSD, BAK1, PURA, PSAP, MAB21L1, DRG2, CCDC116,
PRC1, CDH7, PEX14, ZSCAN5B, DCAF17, ITGBL1, CD80, SKP2, GPR26, ELP5, TBX10, ERVK3-1, SLC22A16, CXCL17, NSD3, ZNF653, TCIM, GRIP1, LRRC47, METTL15, IL27, PGRMC1, RRP1B, DCAF7, CNKSR1,
EFHC2, AQP1, PLD1, CD3E, MICOS10-NBL1, MYO3B, PLAAT2, INTS3, MTFR1L, MEAK7, CRYBB3, CSKMT, TMEM185A, POMGNT1, ZNF555, ARRDC4, ASL, ACAD10, CD200R1L, VEGFC, GNA13, SNX7, DIS3L2, TTLL6, MRAS,
FAM222B, SELENOS, OSR1, GAPDH, ASAP1, NPAS3, HK2, ZNF83, RAMP1, KRTAP4-11, C11orf68, KICS2, MDS2, ATAD5, HBEGF, KRT28, ALDOC, HMOX1, NEU4, CISD2, EMILIN3, RALGAPA2, LHFPL5, MMUT, FRAS1,
USP9Y, NLGN2, C9orf85, HMGN2, SH3D19, TFAP2E, CASTOR1, IGLL5, BTN2A1, CTRB2, ANKS4B, SACK1C, DOC2A, SPATA25, CCDC27, FBXO27, CNOT8, AP2A1, VAT1L, L3HYPDH, RNF114, HNF4A, LBHD2, SCUBE3, POLE2,
PCGF3, CBX7, PCDHGB2, POU4F2, KLHL32, THAP11, TOP3B, SLC25A6, CAPN12, TPT1, TMSB4X, CBY2, ZNF274, SLC7A1, GPRIN2, LORICRIN, MAP3K2, KL, BLOC1S3, NPTX2, PFKL, ABCA3, PLEKHA7, DERPC, ZNF638,
RPL34, DHRS7B, MIPOL1, DAB1, ADORA2B, COPS4, ASAH2, LIX1, RNASE9, ADAM11, SCN3B, BEND7, KRT81, SCGB3A2, LUZP4, PSMB6, SPOCK2, USP20, NXPE2, NPPB, PPARGC1A, SNRPB2, PSMD14, OXT, ERICH2,
SPTSSA, CYSTM1, PPP2R2B, PRRG1, NSD2, KCTD7, CYB5R2, PMPCB, DENND1C, TRBV12-3, ATE1, PERP, FBXO38, LYZL2, SYCE1L, ZNF418, ZNF346, DMD, IL6, NEBL, LTC4S, SPTLC2, FAM78B, PALLD, TTC9,
SERPINE3, LRATD2, ITPKC, NHSL1, TNFSF18, OTX2, TIMM22, SLC22A11, ACVRL1, MAF1, IGHE, SAXO5, OR2T34, ZNF518B, WNT7B, DCAF4L1, SAA2-SAA4, COL27A1, CLTB, ZNF677, BLMH, SASH1, REG4, ZNF354B, FASTKD4,
MEN1, NXNL1, FAM149A, ETNK1, DIP2B, RNF5, FBN3, DNAI4, LGR4, UNC45B, BPTF, SCN5A, GSDMD, S1PR5, DDX56, MTURN, EXD2, CRY1, IRF7, SLC33A1, KLHDC1, LRCH4, RPS4X, THAP8, PRSS35,
KLHL7, VRK3, ADGRE3, AREG, FBXO10, KRTCAP2, SLC9A5, LURAP1, ANKS6, GEN1, AJM1, ARHGEF10L, SEC31A, TM6SF2, OXR1, PTGR2, INTS14, L3MBTL4, CIBAR2, KCNK15, NKX2-1, ODAD4, ATR, NAT9, VEGFD,
FGFR1, MTRNR2L3, CNTF, TRBC2, ZFP3, PTPRZ1, MVK, SLC22A5, ENOX2, SPATA3, NHS, PARP16, ZNF726, CAPRIN1, TALDO1, CDKN2D, PRSS53, IQSEC1, ZNF488, HIF1AN, LCMT1, MSLNL, ZNF439, BOD1L1, DCAF12L2,
SCG2, YAE1, ZNF232, C14orf180, KARS1, PARD3B, PDPR, CNTNAP4, SFT2D1, LVRN, VGF, DNAJC22, COPS7A, PLS3, TNNI3, MEGF11, CCL3L1, MS4A7, AURKB, AURKAIP1, METAP1, ATG5, FAM236C, RASSF6, GRXCR1,
NCF2, UXS1, TRIM65, LBP, ZNF284, DRP2, IL17RC, CNNM1, GLTP, VWA7, ABL1, CA9, TIMM8B, RANBP9, TTC3, SPAST, PSMC1, DACT2, TRBJ2-2, OR2AG2, BDH2, P4HB, KLHL24, SLCO4C1, SPMIP2,
COG2, TMEM239, ZNF556, LTO1, DNAAF9, TMEM138, RASAL3, CAST, RASL12, LCE1F, CRYZ, ZBTB3, STX16-NPEPL1, SLC6A1, NECTIN4, STYK1, CDC14A, GDAP1L1, DELEC1, GALNT4, TRGV4, TFDP2, WASF3, RNF224, ZSWIM7,
COL4A4, H2BC14, KMT2A, GAB1, PKNOX2, ROR2, ITPKB, DENND2D, AMTN, TTYH1, ABCC8, ZNF408, DIAPH3, IFNGR1, DHX32, TRAV27, TEKT3, ALDH3B1, ZNF12, TLR2, ANXA11, WRAP53, B3GLCT, MYOM3, YIF1B,
JMJD8, MYO1F, C3orf38, EFCAB14, RBM15, DPEP2NB, SLC2A12, NDUFB6, EEF1G, SH3RF1, TTLL8, AMPD3, NEIL3, MFAP3L, DESI1, SIX3, HSPA1B, SRSF7, OPN5, BTBD19, PRDM1, ARHGAP25, SYCE1, COA6, PDHA1,
BACE1, ZBTB45, SEC23B, CD47, GRIFIN, IL34, HERC4, ATAD2, CHP1, APOA2, HSPA9, DSG3, CD160, SPINK8, LHX3, PXMP4, CCNB1, RPA1, EFTUD2, OCRL, SEMA5A, CDK8, RABL2A, CCDC181, POLDIP2,
TEX38, REELD1, DRC11L, QRFPR, CERS5, DNAJB5, PCMTD1, PDILT, CCDC40, NME3, COQ7, CELSR2, CCNJ, SUMO3, WHAMM, RTBDN, CCDC12, RBM18, KCNH4, AP4B1, SEMA3A, GNB3, EIF4EBP1, ARPC2, RSPO1,
ECT2, LRG1, RUNX1, PBX3, SGSM2, OR51H1, PTPMT1, DTX4, GRID2, WDR45B, ZXDC, RRAGC, LMBR1L, ATN1, GIPR, HSD17B7, THAP3, GID4, CNOT6L, EDA2R, NUCB1, HTR3D, DDC, WDR70, TRIAP1,
MAP3K6, KYAT3, CREBRF, EPAS1, IVNS1ABP, EIF1B, MYO1D, DAD1, FTH1, PRELID2, XDH, CHD1L, TAP2, UBXN11, NCR3, OR2M4, CHST15, BANP, COL13A1, PPT2, MTUS1, SERPINB11, TSPYL5, RHOH, SIK2,
ANKRD62, C1orf50, FRMD3, HPN, LASP1NB, VPS53, FAM227B, CABP2, ALG6, NTN5, BAZ1A, TMPRSS3, UBE2Q1, EXT1, GRM7, UGT1A3, HS6ST3, PPP1R15B, GALNT10, IFI30, UBXN7, GON7, PYHIN1, TAC1, CACNA1H,
AHNAK, HLA-DPA1, ATRNL1, PRRT1B, LRCH2, COL5A3, FOXD1, RHPN2, FAXC, BTBD2, CCDC121, NRL, KAAG1, MITD1, VCPKMT, UNC5A, USB1, ZNF189, CLDN16, NDUFB10, KLHDC3, AK4, ELL, GCNT2, CPS1,
HIC2, CMYA5, PDGFA, FUOM, TRMT1L, LEKR1, PTTG1, PLEKHM3, NDUFAF5, CCDC43, DXO, NTM, CASP12, UMOD, IP6K2, ZSCAN16, TYMS, XCL2, RAB25, ZNF496, CERK, DNAJC27, TRAJ56, FANCA, USP35,
DSCAML1, TRAJ7, SLC25A32, TMEM132B, EVC, GNS, NAA30, DARS2, DLX1, AVL9, CAB39L, SERP2, SLC4A9, COL4A3, PAICS, ARID1A, WRN, CARMIL1, PLP1, ENTPD3, GRIN2D, MYOD1, TRMT61B, VRK1, LYSMD3,
SLC31A1, C6orf132, COL1A1, TRIM29, KRTAP13-1, FARP2, TBL2, SCFD2, TMEM201, SIDT1, CSN3, GSG1L2, TNNC2, GLA, EVI5L, TMEM269, EIF2AK2, IL1RAPL2, ATP5F1C, C9orf152, PGA3, NUP54, SLC1A1, POFUT4, DNAJC15,
FSD1L, NIPA2, DIDO1, C8orf89, BRD10, SEMA6C, TMSB15B, TRAPPC2, RPIA, KDELR2, IQCM, FZD8, SRSF12, TRDV1, BLOC1S5-TXNDC5, PITX2, FERRY3, TIFA, SIM2, AMHR2, GTPBP1, CFAP95, PRDX1, TOB2, CCL4,
NID2, CSMD1, CTSC, GRK7, KCNJ2, CXorf58, PARP10, C15orf61, MX2, RIPK4, HRG, ADO, GARS1, UBE2J1, SPOP, ENPEP, CNFN, HEATR1, FAM111A, TBPL1, APOBEC3G, LGALS13, SKP1, TPD52, TARDBP,
ZNF34, ZNF30, CUTA, MALSU1, ESR1, IL9R, ANKLE2, SMIM8, LGALS1, BCAT1, OR6C1, FZD6, HPRT1, ACTR8, DGUOK, PANO1, HOXB9, HEG1, SLC67A1, APBB2, TRIM33, ZNRD2, DLX4, PLD4, LAMA2,
MRPL14, BAX, OTUD4, PDZD2, DENND6B, CC2D2A, SGK3, LRRFIP1, FAT2, GDI2, RP2, ZNF132, CTAGE1, KRTAP22-1, SPATC1L, IGSF9, IK, UPK2, CEP68, RIPK3, C3orf70, PUM3, ADAM9, P2RY8, PLEK2,
ATP8B2, IL36R, TGM6, MBTPS2, ARRDC2, CHIC1, COPS6, DMTF1, SRRM1, ATP5MK, XRCC3, PHC3, LIN9, ECH1, MICOS13, AGAP1, SLC12A7, TBR1, SLC39A5, NHLH1, SDR16C5, WDR59, SMIM14, SHISA5, GLI4,
FAM240A, ADRB1, CCDC85B, SUCLA2, TTC31, PIGN, XPNPEP1, ZNF282, SIGLEC14, SF3B2, CAV1, SSH2, DENND6A, TRPM6, N4BP2, SGMS1, GOLGA5, ZNRF2, FKBP7, ZNF79, SPRED2, SNRPB, EID3, SMIM10L1, HHLA2,
GAN, STUM, TMEM140, TRIP12, ZC4H2, CYP4F8, TSNARE1, SP2, ZNF585B, ECHDC2, TRIM34, DNAH5, BSN, FCHO1, MYL9, LCP2, PIGF, ADAD1, ZSCAN5A, HECTD3, IGFBP2, SOD2, CLCC1, NEK3, PGAM2,
CCDC167, AKNA, PEDS1-UBE2V1, GALR1, MYOC, GFRA4, HES2, ITGAM, ZNF569, PRSS41, APBA1, TRAJ41, KDM3B, SLC35G6, DEMA1, FBLN1, ANKRD2, IFIT5, PRSS8, DPF1, DVL2, ZFP36L2, CEP295NL, TPM2, SENP1,
D2HGDH, ZNF436, INHBE, TESMIN, ZNF514, CHRM3, SLITRK3, THSD7A, G3BP1, SNRNP40, UNC45A, GNA14, MT1A, DERL2, ZDHHC16, RPGRIP1L, NHERF2, TESC, ETNPPL, COMMD3, USP46, CD3D, MAP3K11, NAGPA, TOMM5,
EBLN2, PCGF6, ORC5, IGDCC3, HSPA13, TAF13, GRP, NUDT16, MLN, RPS6KC1, ALDH1A2, PAGE3, IFT43, MAP3K20, ARHGAP23, XRN2, NDUFA12, KRTAP19-2, MLX, KCNK10, TECPR1, RFX3, RRP9, SLC26A3, ASB15,
SMTNL1, RBM10, OLIG1, SLC44A1, GNG10, CD68, GRK5, LRRC25, MIGA2, NRK, DHFR2, PGAM5, ASTN1, CEACAM19, GPC3, ENPP5, ACBD4, RPLP0, UBE2R2, TSSK6, STRADB, TMEM208, KRT72, PCBP4, RIPPLY2,
ATG4A, UPRT, NDRG4, PCDH9, NUDT4, STAU1, PPIH, NAPEPLD, GNE, GLTPD2, CAMK1G, PMF1, KDM6A, NCAPD2, FGD5, MCF2L2, UBR4, CXCR3, PLEKHF2, TTC36, AIF1L, SART1, ACADS, TAS2R40, EFCAB7,
SHMT1, ZPLD1, GPR3, CRYGC, CSTF2T, MRPS9, GYS1, CA2, RIOX2, ANKRD16, PCSK9, PRRT1, NRSN1, RAB15, MAP3K3, PGC, RIMBP2, WDR33, UBE2Q2P16, INS, INKA2, SERPINB12, FBXO15, KCNA4, GFI1,
SERPINB9, PLCB2, CABP4, ORC3, PACSIN2, TMOD1, STKLD1, PLEKHG4, BCORL1, BIN2, SS18, OR10G4, BCL2L2, UQCC5, ZMAT4, RIPK1, PFDN1, TMEM191B, DPPA5, KLK4, TMEM237, TSPAN3, CALCOCO1, NRF1, MARK3,
CAMTA2, ZBED11, CARD14, TLCD2, LRRC49, CHAC1, DNAH6, STPG2, CHSY3, FAM53B, EPN3, TRBV12-5, ARRB2, TEX35, LAS1L, OR52B4, PTRH1, ANXA5, ABR, MEX3D, PLEKHA6, FCRL3, LTK, NDUFB7, PRDM9,
ANXA9, SERPINB2, BPIFB1, CHCHD10, C6orf136, TCTN1, ANKRD36B, CCDC93, CRLS1, PGM2, ZNF175, ERLIN2, APPL1, RNF186, COPG2, HEATR4, OTUD7A, DOC2B, IGLC1, ERF, TECTA, CCR4, DCN, RECQL, AGXT2,
DCLK2, IGLV7-46, LAIR2, PLEKHG4B, THSD4, PRIM2, MIEF2, OR3A2, SPINT1, ARHGEF9, HESX1, SEC24D, FGF4, HSBP1L1, LEMD3, H2BW1, TMEM209, ROBO2, TP53TG5, MED25, CNIH1, HTD2, DDIT3, TNNT2, TMEM18,
CRYM, ZDHHC1, DUSP7, BACH1, ATP6V1E1, HS6ST2, CHTF8, MPC2, TMPRSS11E, ATXN2L, UAP1L1, ZUP1, PPP2R5D, PAX3, EPHA6, CNTNAP3B, PDE5A, ASB5, IRX2-DT, TAS2R14, CHFR, EIF2B2, CHMP4A, FBXO5, IGHJ2,
TMEM265, HSPBP1, PRKG1, ZFPM2, MEA1, UFD1, FAM171B, PARD6A, BPIFA3, NOP58, C2CD4A, WDTC1, VSTM5, C4BPA, ELOVL4, SLIT2, SCIMP, ZNF385A, SKOR2, FAM216B, CBLN4, MTHFD2, CD33, MRGPRX1, FBXO45,
TRAV6, ZNF333, TRDV3, ZNF124, FASN, LRRC3B, CALCR, MORN4, ADGRB2, CTSB, DNASE1L1, MREG, FBXO9, MRPL15, CHD1, IFT172, SARNP, NTN3, CACNA1A, CROT, OR10G3, DHRS1, SLC25A27, CLDN23, IKZF2,
SSTR4, IFI27, CMTR2, FBXO3, SPRY1, PKD2L1, DHRS3, PPM1F, MIER3, STMN1, GRID1, PUM2, DNAJB8, ISL1, TFEB, IGLV9-49, TRAJ13, TARS2, DUOXA1, IL11, PHLDA3, CACNA1E, ZNF732, PCP4, PTEN,
NSUN5, PRKCA, EYS, OR1K1, RAD17, GTF3C5, DCTN3, ZNF764, PRSS55, ELL3, EMC4, GALNT5, WFIKKN1, ADAM28, SACK1G, CNN1, FBXL12, ABCD1, CEP89, BMI1, DEFB129, SIPA1L1, CDK5RAP2, SLC22A3, MUC20,
SWSAP1, LYRM7, NDUFA9, REXO5, XIRP1, ECM2, CYCS, NFKBIB, SLC17A3, NDST2, NUDT17, KIR2DL4, GDF9, NBDY, PCDH17, SLC39A13, CYP2D6, RAB33A, NEXMIF, SPNS2, FSIP2, TNFRSF14, SRSF5, NSUN3, ANP32E,
EOLA1, IGHM, SLC17A4, RNASEH2B, DTX2, CANT1, KRT16, EWSR1, GPRC5B, HCST, PDXP, C16orf86, WASL, CASP10, RBFOX3, SH2D3A, GIP, MIDN, ENKUR, DCP2, TRAPPC14, IL17F, CYP2A13, DUSP29, ABCG1,
NAA16, MBD3, COX20, SLC6A6, HTATSF1, RAB3IL1, CMTM8, PODNL1, SPHK2, AKT1, DNASE2, SMG1, ZNF43, EMC7, CWC22, SNRPE, GRINA, TRGV8, CSTF3, NOX5, HTR3E, DHFR, ARNT2, ZNF517, FBXL2,
TYW5, LRIG1, NFE2, PPM1L, CCL17, OR4K5, KLHL38, EXOSC3, FAM174C, ZNF264, HSD17B2, YAP1, NLK, NUDT15, ZNHIT6, YLPM1, HMGCLL1, AP4M1, UBAP2, TXNDC16, VMO1, EAF1, NUP88, FGGY, ADH6,
YIPF1, GPR173, FADS6, MTNAP1, CT45A1, RPS14, PHF7, KDM6B, MRPS35, WDSUB1, MORC4, OR1J4, CD164L2, PDCD4, UFSP1, P4HA3, TLCD4, SARDH, NELFCD, APOC2, SMPD4, CCT2, PUS1, FA2H, HSF2,
TENT5A, NKAIN4, FRS3, TAC3, TRAV19, EDNRA, BTNL8, NFE2L1, CHRNB4, XRRA1, KRTAP10-7, ZBP1, MANBAL, PAQR9, MTHFD2L, DBH, COL5A2, ZFP69, LCE6A, TSR1, SRPX2, TRAV5, IPO9, USP21, RFFL,
ACOT1, XPR1, COX7B2, RAET1G, GTSE1, PTPN13, EIF5, GARNL3, CTRB1, TCAP, MYBPC3, VCAM1, DCAF10, CEACAM4, ACAP3, ZNF429, SEMA6D, CCNDBP1, ECSCR, PRP4K, QDPR, AFF4, GPR180, SLC39A12, ABCB9,
PRR23E, OR2B11, SLC25A31, H1-0, BATF2, FANCL, PLA1A, CRIM1, POMT1, TAL1, CALHM1, OR2M5, TMPRSS15, BCKDHB, BORCS7, BCL11B, PRR14, TBX22, CLDN1, FBXO2, CIROZ, SH3GLB2, RAN, IFNL4, MYT1,
TRAF2, CXorf65, REST, SUCLG1, CCT8, VAMP8, PSMB2, CHMP1A, TMEM114, EMC3, LINC03041, RANBP2, NRM, CXXC5, CSRP3, LEPROT, CAMK1, GNG4, B4GALNT3, VASH2, INTS2, TLCD5, AKAP10, DYNC1LI1, ITGB8,
ZFP2, TSPAN10, RHOV, GORAB, IPPK, RMC1, C17orf107, C1QL1, ENPP7, MTM1, SPRYD3, NR1I3, AAK1, EIF4ENIF1, ABCA6, GPATCH2L, IFNW1, FEN1, FCAMR, ASB11, CPSF6, CRYBG1, PITPNM2, PTK2, UGT1A10,
SLC35F5, SMARCE1, TNRC18, TSC2, RPL31, CHL1, RIMOC1, CKAP2L, CELSR1, CLSTN1, TEX9, LCE1C, CHORDC1, LRRC8B, ZFAND1, IFIT2, SLC12A5, KRTAP3-2, ROS1, SH3GL1, CPXM2, ECPAS, PCDH18, CYP2R1, GALR2,
INTS4, PLPP7, OR1Q1, CNGA1, GRB10, PPP1R9B, C11orf97, PRR13, ZNF93, HADHB, MFSD8, TMED8, ZNF365, ARHGAP11B, FPGT, PICALM, FAM184A, NCAPG2, ITPRID2, RBM33, RAD23A, ANKRD40, WNT7A, HNRNPM, PLPPR2,
OXSR1, RAB40C, SPP1, TRAV4, POLR2G, NIT1, SLC29A3, POPDC1, TOR1A, TXNDC11, GPX4, WFDC8, TRAF3IP2, IGF2, DGKK, IZUMO4, PLB1, LILRB4, ZGLP1, TRIM23, PPP3CB, COL8A2, SLITRK6, HERC1, CREB1,
GEMIN6, IL11RA, FOXP1, ACOT9, UBXN8, ITGA10, DLGAP5, LRRC59, MDFI, UBE2U, CDK5R1, NRAP, TLL1, SGPL1, PPP2R3C, ZMIZ2, TXNDC2, KCTD4, TAF4B, KRR1, TSPAN18, ZNF608, SMCO4, UQCRB, PSMA8,
SLC25A14, SPINDOC, PDZD7, PDXDC1, GPR156, NR1H3, COX6A2, N4BP2L1, ZNF25, CDPF1, IGKJ1, TMEM38A, DTL, PLCXD1, EPHX1, DSC1, GM2A, RGMB, S100A2, CLNK, IFT80, CD163L1, TMEM52B, PCTP, TRIP4,
L2HGDH, PRX, LZTR1, ALG1L1P, ENOX1, TRBV7-4, CCDC148, RAB23, SLC16A1, DCBLD1, HSD17B6, ETV5, BARX2, MLST8, RGS10, HELT, ASNS, RRP15, LETM1, ZIC5, GIT1, MPDZ, ANPEP, ZSCAN10, SMAGP,
CXADR, SULT2A1, TEX28, TPRG1, TBC1D30, TIMM17B, RASSF9, SLC2A11, DBI, ASB3, FST, ZBTB20, MTMR1, PNLIP, SLC7A7, TUBA1B, GIMAP4, VPREB3, PELI2, PRSS56, DEAF1, BGN, FKBP15, ACER3, CHI3L2,
LCE1A, HRK, AZI2, PPM1H, MXI1, CIMIP5, RNF145, MAD1L1, IGF2BP1, BRMS1, ZFP36, ODAPH, FAM43B, NLGN1, PELP1, SLC43A3, PCYT1A, AMOTL1, C1R, DLAT, ABCA10, HID1, FGD2, ZGPAT, ZNF141,
SRP68, SEPTIN5, VCF2, TNFSF8, SLC16A10, ENOPH1, H3C15, ZCCHC17, GDPD4, SPRR1A, VPS25, PGLS, PPP1R1C, C16orf90, NABP2, EDEM2, TTC12, TMEM150B, TDRD3, LTBP1, OTOS, FYB1, ANAPC1, ADGRG7, TSPAN16,
NXN, LYRM2, SLC25A19, FH, GSTK1, POU5F2, CTSW, ATG4D, SLC6A4, GRPEL2, RNASET2, EIF3F, ACY1, GCKR, RAD50, GIN1, MAPK8, PIMREG, TMEM45A, LSMEM2, YTHDF2, ITGA9, R3HDM4, RPAP3, TWIST2,
DHRS9, PIP5K1B, PROC, EIF2S3, CABIN1, BLOC1S6, RCE1, KIRREL3, ZZEF1, AKR1C3, TRBV17, B3GNT5, KCNS1, KIT, WSB1, ARHGEF2, ADAMTSL3, ZNF567, MOB3B, G0S2, CSNK1A1, CCDC174, GRAMD1C, BBS1, MSTO1,
TMEM176B, PLLP, GPIHBP1, ZNF768, COG4, ANKRD20A2P, AFP, NPPC, DNAJB9, C1orf216, HOXA6, BET1L, GATA1, LRRC3, SLC71A1, EPC1, CASD1, VSX1, ALDH4A1, CALM3, SNAPC5, TNF, MRTFA, INSYN1, OSBPL1A,
KCNE2, KAT14, PREB, EPYC, TMEM271, TRAV8-1, C12orf43, BTK, KHDC4, HMGCS2, B3GNT4, ECD, IDO2, IGSF21, KLHDC8B, OGA, DHPS, ERG28, KCNMA1, FHDC1, ATAD2B, ZNF114, TMSB4Y, COG8, ZFAND2A,
KRABD4, ADAM19, AHRR, RRS1, UVSSA, MUC3A, PRKACA, LDOC1, CDK6, SOWAHD, DDHD1, AFG2A, TMEM121, ZFP91-CNTF, CD96, THY1, ZNF160, HIC1, EARS2, EHD4, PABIR1, BKGD, MCFD2, TRDC, DNAJC30,
RHOD, TNKS, CCDC77, LARGE1, CEP135, ZNF480, KIF3B, TMEM259, SH3BP4, SMIM26, OR4A16, KIAA1191, NFKBIL1, ANXA10, PHYHIPL, MRPS18B, TGOLN2, TBC1D8B, JAZF1, SPTBN5, NDEL1, PSME3, PCBP2, RAB1A, FCRL5,
TAAR1, RBM34, TRBV5-4, PCSK2, ITIH3, ETFBKMT, MSI2, ALDH7A1, LGALSL, IPO4, SSNA1, TCFL5, C11orf24, TMEM132C, KLC2, GCSH, C8orf44, INO80B-WBP1, LYPD1, CPSF4L, DYNLT2, TOMM70, ETV7, KLF5, PPARGC1B,
KRAS, MAPK1, SOCS4, DRD2, MPPE1, TRAK2, SLC22A15, SIRT4, PNMA1, MRPL22, SPTAN1, ARHGEF12, ARL1, SVOP, CHDH, ADD1, MND1, EPS8, CORO1C, DSCC1, CEP170B, SERTM2, HNRNPA3, MMP20, GINS1,
FPR3, CCDC92, UGT2B10, GUSB, IGLV10-54, SLC10A1, CYP26B1, LPCAT4, SF3B3, VWC2L, GALNT6, C12orf60, GAS2L3, SGSM1, MISO1, DSG2, NFATC2IP, SHROOM2, EXOC6B, RNF4, IFIT3, TBC1D9B, BPIFB3, PAQR4, LARP4B,
SLC39A4, ATP1B1, SERPINC1, CDC26, BNC1, TERB2, LHX4, ANKRD50, HRCT1, CCZ1B, AQP9, LANCL1, SHQ1, NRN1, MAGT1, B3GALT5, RPS10-NUDT3, B3GNT2, HSPA4L, TMEM161A, MUSTN1, MEIS3, UCK2, SUGCT, BIRC6,
SUSD5, PLA2G4B, MLLT6, PNPT1, TTC38, B4GALT1, EHHADH, NMI, ACVR1, ZNF518A, NRG4, MAP10, CCS, DEF8, GIPC1, CHRDL1, ENSA, TMEM67, EIF4G2, CEP78, TOR1AIP2, CCDC149, SIX6, MRPS33, FRG1,
NINJ2, SCML2, GAS2L2, GMFG, ZBED6, PDHB, HSD17B13, IGHV4-28, PRSS2, SRD5A1, SGCD, GBP6, PCDHGA2, PRSS57, TMEM115, IDH3A, GTSF1L, RBM47, AIDA, KCNH2, UBQLN2, DAZAP2, PTCD2, CCM2, CDK19,
CCDC190, RPL26, STAU2, PHF21A, TMEM196, FABP6, RFPL3, NANOS1, CNOT2, BCAS3, LY6G6F, CCNA1, KRT9, PBK, LRRC30, RSPH3, MAP1LC3C, OGT, APLF, MATK, PTPRG, MICAL2, AVEN, P2RY13, C19orf53,
UBAC2, BRWD3, UNC119, NUBP1, RPS27, CCDC85A, NBEAL2, UBTD2, BRWD1, C6orf15, UBALD1, PALS1, KDSR, RXYLT1, MED8, SLC2A1, RAD54L, PPP1R35, DOCK2, ATP1B2, XIAP, LNPK, TMEM238, HINFP, LRRC42,
IZUMO2, XRCC2, USH1C, PI4K2A, ADGRA2, TMEM43, HADH, FBXL19, TOR2A, ZBED4, TSHZ2, TRBJ2-7, VPS13B, SNTB1, CCDC47, KRT2, TMA7, TTC17, TTC39A, LSM11, SIGLEC7, RBFOX2, OR10J1, ZFYVE26, RHOT2,
UBALD2, IGFBP7, SLC17A8, BECN1, RAD23B, DAAM2, STXBP1, SELENOV, DCUN1D4, GTF2H5, PISD, TAS2R3, RNF167, EDIL3, AQR, ERLN, PRRT3, KAZALD1, PLEKHA5, SHISA9, CBLB, TEX13A, SULT1C2, ODF4, LRRC8E,
NUMBL, UQCRHL, PBOV1, ZNHIT1, SOX10, NATD1, GIPC3, FBXW7, NAALADL2, DCUN1D5, GAK, HSD3B1, CHRM2, ASAP2, TTC9B, CPNE2, JMY, ZNF92, KCNAB3, STAG2, CHMP1B, SLC20A1, RIPK2, C10orf143, ADCY9,
NOP14, EFNB1, APOO, HMGXB3, NRXN1, ZNF254, IGF1R, CD300E, ALPP, N4BP2L2, CDC37L1, SENP8, FMR1NB, CILP2, SUFU, TRBV18, GATM, CD226, NOLC1, USP17L24, ABAT, CBX2, RHBDL2, RBM24, PHF10
